# anemia

Organism: Mus musculus
Source: Mouse Genome Informatics, Mammalian Phenotype annotations of single-gene genotypes

less than normal levels of red blood cells and/or hemoglobin within red blood cells, or volume of packed red blood cells in the bloodstream, resulting in insufficient oxygenation of tissues and organs

Genes whose perturbation gives this phenotype (264):
- Tiparp: Tiparp<Gt(ROSA)79Sor>/Tiparp<Gt(ROSA)79Sor> PMID:17143286
- Il2ra: Il2ra<tm1Dw>/Il2ra<tm1Dw> PMID:12391195
- Nphp3: Nphp3<pcy>/Nphp3<pcy> PMID:3712587
- Lpin2: Lpin2<tm1Reue>/Lpin2<tm1Reue> PMID:22908270
- Fn1: Fn1<tm4Hyn>/Fn1<tm4Hyn> PMID:17706958
- Tmprss6: Tmprss6<tm1Otin>/Tmprss6<tm1Otin> PMID:18523150
- Gba1: Gba1<tm1Rlp>/Gba1<tm1Rlp> PMID:11994410
- Hyal2: Hyal2<tm1.1Bfla>/Hyal2<tm1.1Bfla> PMID:18772348
- Xpna: Xpna/Xpna
- Disc1: Disc1<tm1(DISC1/DISC1FP1,DISC1FP1/DISC1,DISC1)Xzho>/Disc1<del> PMID:24908665
- Prkag1 (protein kinase, AMP-activated, gamma 1 non-catalytic subunit): Prkag1<tm1.2Mfor>/Prkag1<tm1.2Mfor> PMID:20881209
- Mycn: Mycn<tm1Par>/Mycn<tm1Par> PMID:1459449
- cri: cri/cri PMID:5031475
- Prom2: Prom2<tm1Lex>/Prom2<tm1Lex>
- Gpc4: Gpc4<tm1Lex>/Y
- Mefv: Mefv<tm5.1(MEFV)Chae>/Mefv<tm5.1(MEFV)Chae> PMID:21600797
- Lemd2: Lemd2<Gt(DD0639)Wtsi>/Lemd2<Gt(DD0639)Wtsi> PMID:25790465
- Spta1: Spta1<sph-Dem>/Spta1<sph-Dem> PMID:11154235; Spta1<sph-3J>/Spta1<sph-3J> PMID:20056793; Spta1<sph-4J>/Spta1<sph-4J> PMID:20056793
- Picalm: Picalm<fit1-764SB>/Picalm<fit1-764SB>; Picalm<fit1-494SB>/Picalm<fit1-494SB>; Picalm<fit1-4397SB>/Picalm<fit1-4397SB>; 2 more
- Chordc1 (cysteine and histidine rich domain containing 1): Chordc1<tm1Mbra>/Chordc1<+> PMID:25678499
- Tfrc: Tfrc<tm1Nca>/Tfrc<tm1Nca> PMID:10192390
- Man2a1: Man2a1<tm1Jxm>/Man2a1<tm1Jxm> PMID:9230311
- C1qbp: C1qbp<tm1.1Tuch>/C1qbp<tm1.1Tuch> PMID:22904065
- Fasl: Fasl<gld>/Fasl<gld> PMID:6693832
- Osmr: Osmr<tm1Mtan>/Osmr<tm1Mtan> PMID:12855584
- Nfatc1: Nfatc1<tm1Mak>/Nfatc1<tm1Mak> PMID:9515963
- Cbfa2t3: Cbfa2t3<tm1.1Swh>/Cbfa2t3<tm1.1Swh> PMID:18710942
- Hba-a1: Hba-a1<tm1Ywk>/Hba-a1<+> PMID:8781443; Hba-a1<tm1Shs>/Hba-a1<+> PMID:12458204
- Pbx4: Pbx4<em2Hncs>/Pbx4<em2Hncs> PMID:38230761
- Tmod3: Tmod3<Gt(RRF004)Byg>/Tmod3<Gt(RRF004)Byg> PMID:24159174
- Nkx2-5: Nkx2-5<tm1Siz>/Nkx2-5<tm1Siz> PMID:10021345
- bpck: bpck/bpck PMID:19211713
- Gt(ROSA)26Sor: Gt(ROSA)26Sor<tm3.1(CAG-Il17a)Awai>/Gt(ROSA)26Sor<+> PMID:19075395; Gt(ROSA)26Sor<tm1(RNAi:Bmpr2)Dliu>/Gt(ROSA)26Sor<+> PMID:17496203; Gt(ROSA)26Sor<tm2(H1/tetO-RNAi:Kdm1a)Arte>/Gt(ROSA)26Sor<+> PMID:22699452
- Relb (Relb proto-oncogene, NFKB subunit): Relb<shep>/Relb<shep>
- Notum: Notum<Gt(OST172035)Lex>/Notum<Gt(OST172035)Lex> PMID:30622831
- Tnip1: Tnip1<tm1.1Ama>/Tnip1<tm1.1Ama> PMID:19060883; Tnip1<Gt(E059E05)Wrst>/Tnip1<Gt(E059E05)Wrst> PMID:22011580
- Plek2: Plek2<tm1Pji>/Plek2<tm1Pji> PMID:29202466
- Rb1: Rb1<tm1Tyj>/Rb1<tm1Tyj> PMID:1406933
- cspr: cspr/cspr
- Ccne1 (cyclin E1): Ccne1<tm1Clur>/Ccne1<tm1Clur> PMID:18559482
- Hba: Hba<tm1Ney>/Hba<tm1Ney> PMID:12920035; Rhbdf1/Hba<tm2Ajhs>/Rhbdf1/Hba<tm2Ajhs> PMID:17218265
- Pgm3: Pgm3<mld1>/Pgm3<mld1> PMID:17548465; Pgm3<Gt(W037B08)Wrst>/Pgm3<mld1> PMID:17548465
- Nemp1 (nuclear envelope integral membrane protein 1): Nemp1<em1Hmc>/Nemp1<em1Hmc> PMID:32923640
- Clec1b: Clec1b<tm1Lex>/Clec1b<tm1Lex> PMID:20562862
- Kdm6a (lysine (K)-specific demethylase 6A): Kdm6a<tm1.2Kaig>/Kdm6a<tm1.2Kaig> PMID:22949634
- Ssbp2 (single-stranded DNA binding protein 2): Ssbp2<tm1Lana>/Ssbp2<tm1Lana> PMID:20348955
- Ptpn2: Ptpn2<tm1Mtr>/Ptpn2<tm1Mtr> PMID:9271584
- Nek1: Nek1<kat>/Nek1<kat> PMID:10589692; Nek1<kat-2J>/Nek1<kat-2J> PMID:10589692
- Foxp3: Foxp3<sf>/Y PMID:2053595; Foxp3<sf>/Y PMID:2320565; Foxp3<tm1Tch>/Y PMID:16275384
- Ptgs2: Ptgs2<tm1Unc>/Ptgs2<tm1Unc> PMID:10683376
- Eng: Eng<tm1Hma>/Eng<tm1Hma> PMID:10625534
- Pklr: Pklr<char4>/Pklr<char4> PMID:17466543; Pklr<slc>/Pklr<slc> PMID:17466543; Pklr<slc>/Pklr<slc> PMID:23078545
- Kitl: Kitl<Sl-d>/Kitl<Sl-d> PMID:1711207; Kitl<Sl>/Kitl<Sl-d> PMID:1325193; Kitl<Sl>/Kitl<Sl>; 13 more
- Bnip3l: Bnip3l<tm1Ney>/Bnip3l<tm1Ney> PMID:18048346
- Hbb-b1: Hbb-b1<tm1Shs>/Hbb-b1<+> PMID:12458204
- Arhgap1: Arhgap1<tm1Yizh>/Arhgap1<tm1Yizh> PMID:17227869
- Ccbe1: Ccbe1<tm1Mlkn>/Ccbe1<tm1Mlkn> PMID:23426945
- Tal1: Tal1<tm1Sho>/Tal1<tm1Sho> PMID:7830794; Tal1<tm2Wehi>/Tal1<tm2Wehi> PMID:10572089; Tal1<Hpt>/Tal1<+> PMID:1836514
- Rc3h1: Rc3h1<san>/Rc3h1<san> PMID:15917799
- Myb: Myb<tm1Ssp>/Myb<tm1Ssp> PMID:1709592; Myb<tm1.1Cgn>/Myb<tm1.1Cgn> PMID:15195090; Myb<M303V>/Myb<M303V> PMID:15691758; 1 more
- Notch1: Notch1<tm2Pst>/Notch1<tm2.1Pst> PMID:18227520
- Samd9l: Samd9l<tm1Homy>/Samd9l<tm1Homy> PMID:24029230; Samd9l<tm1Homy>/Samd9l<+> PMID:24029230
- f: f/f PMID:17246696; f/f
- Hmox1 (heme oxygenase 1): Hmox1<tm1Poss>/Hmox1<tm1Poss> PMID:31571584
- Gulo: Gulo<tm1Mae>/Gulo<tm1Mae> PMID:10639167
- Atp11c: Atp11c<ambr>/Y PMID:21423173
- Flvcr1: Flvcr1<tm1.1Jlab>/Flvcr1<tm1.1Jlab> PMID:18258918
- Runx2: Runx2<tm1Kish>/Runx2<tm1Kish> PMID:10049712
- Mir451a: Mir144/Mir451a<tm1.1Mjwe>/Mir144/Mir451a<tm1.1Mjwe> PMID:20679398; Mir144/Mir451a<tm1.2Doca>/Mir144/Mir451a<tm1.2Doca> PMID:20513743
- Gimap5: Gimap5<m1Btlr>/Gimap5<m1Btlr> PMID:20190135
- Mpv17: Mpv17/Mpv17 PMID:1696177
- Slc25a19: Slc25a19<tm1Mjl>/Slc25a19<tm1Mjl> PMID:17035501
- Slc40a1: Slc40a1<ffe>/Slc40a1<ffe> PMID:17289807; Slc40a1<ffe>/Slc40a1<+> PMID:17289807
- Rpl27a: Rpl27a<Sfa>/Rpl27a<+> PMID:21674502
- Prkg1: Prkg1<tm2.1Naw>/Prkg1<tm2.1Naw> PMID:18443297
- Sympk (symplekin): Sympk<Tg(Tyr)2381AOve>/Sympk<Tg(Tyr)2381AOve>
- Glmp: Glmp<tm1Lex>/Glmp<tm1Lex>
- Npm1: Npm1<tm1Ppp>/Npm1<tm1Ppp> PMID:16007073; Npm1<tm2Ppp>/Npm1<tm2Ppp> PMID:16007073
- Hbb: Hbb<tm1Unc>/Hbb<tm1Unc> PMID:8475058; Hbb<tm1Tow>/Hbb<+> PMID:7568113
- Lhx2: Lhx2<tm1Dra>/Lhx2<tm1Dra> PMID:9247336; Lhx2<tm1Lcar>/Lhx2<tm1Lcar> PMID:20386748
- Tulp3 (TUB like protein 3): Tulp3<tm1Jng>/Tulp3<tm1Jng> PMID:11406614
- Sipa1: Sipa1<tm1Nm>/Sipa1<tm1Nm> PMID:12892713
- Nfkb2: Nfkb2<tm1Brv>/Nfkb2<tm1Brv> PMID:9314550
- Xpo7: Xpo7<tm1d(KOMP)Wtsi>/Xpo7<tm1d(KOMP)Wtsi> PMID:35973480; Xpo7<em1.1Gmkf>/Xpo7<em1.1Gmkf> PMID:35973480
- Atf4: Atf4<tm1Tow>/Atf4<tm1Tow> PMID:11806972
- Alox15: Alox15<tm1Fun>/Alox15<tm1Fun> PMID:17043146
- Dkc1: Dkc1<tm1Ppp>/Y PMID:12522253
- Klf2: Klf2<tm1Ling>/Klf2<tm1Ling> PMID:9859212; Klf2<tm1Jml>/Klf2<tm1Jml> PMID:9367982
- Hba-x: Hba-x<tm1Led>/Hba-x<tm1Led> PMID:9242562
- Kctd1: Kctd1<Mhdahst014>/Kctd1<+> PMID:28818080
- Mir146: Mir146<tm1.1Bal>/Mir146<tm1.1Bal> PMID:21576471; Mir146<tm2.1Bal>/Mir146<tm2.1Bal> PMID:21555486
- Mgme1: Mgme1<tm1.2Lrsn>/Mgme1<tm1.2Lrsn> PMID:29572490
- Agr2: Agr2<tm1.1Lex>/Agr2<tm1.1Lex> PMID:23209296
- Ptch2: Ptch2<tm1Dgen>/Ptch2<tm1Dgen>
- Nfe2: Nfe2<tm1Sho>/Nfe2<tm1Sho> PMID:7774011
- Ep400: Ep400<tm1Fuku>/Ep400<tm1Fuku> PMID:17535249
- Mir144: Mir144/Mir451a<tm1.1Mjwe>/Mir144/Mir451a<tm1.1Mjwe> PMID:20679398; Mir144/Mir451a<tm1.2Doca>/Mir144/Mir451a<tm1.2Doca> PMID:20513743
- Nfkbia: Nfkbia<tm1Fey>/Nfkbia<tm1Fey> PMID:11067893
- Tlk2: Tlk2<tm1Strc>/Tlk2<tm1Strc> PMID:28708136
- Pole4: Pole4<tm1(KOMP)Vlcg>/Pole4<tm1(KOMP)Vlcg> PMID:29754823
- Edaradd (EDAR associated via death domain): Edaradd<cr>/Edaradd<cr> PMID:133823
- Sap30bp: Sap30bp<Tg(Tyr)2375C-1Ove>/Sap30bp<Tg(Tyr)2375C-1Ove>
- Jarid2: Jarid2<jumonji>/Jarid2<jumonji> PMID:9864150
- Bub1: Bub1<tm1.1Tvd>/Bub1<tm1.1Tvd> PMID:19117986
- Rpl38: Rpl38<Ts>/Rpl38<+>; Rpl38<Ts>/Rpl38<+> PMID:14779008
- Zfp950: Zfp950<Gt(ROSA)76Sor>/Zfp950<Gt(ROSA)76Sor> PMID:17143286
- Pbx1: Pbx1<tm1Mlc>/Pbx1<tm1Mlc> PMID:11468159
- Inha (inhibin alpha): Inha<tm1Bay>/Inha<tm1Bay> PMID:8090730
- Esr2: Esr2<tm1Unc>/Esr2<tm1Unc> PMID:12740446
- Il2: Il2<tm1Hor>/Il2<tm1Hor> PMID:7595226
- Fgfrl1: Fgfrl1<tm1.1Ptew>/Fgfrl1<tm1.1Ptew> PMID:19383940
- Rit1: Rit1<tm1.1Tumg>/Rit1<+> PMID:30898653
- Pou2f1: Pou2f1<tm1Shrp>/Pou2f1<tm1Shrp> PMID:14729950
- Ttc7: Ttc7<hea>/Ttc7<hea> PMID:6678340; Ttc7<hea>/Ttc7<hea> PMID:15155459; Ttc7<fsn>/Ttc7<fsn> PMID:15155459; 2 more
- Ncor1: Ncor1<tm1Rsd>/Ncor1<tm1Rsd> PMID:11030619
- Wwox: Wwox<tm1.1Mald>/Wwox<tm1.1Mald> PMID:19936220
- Heph: Heph<Sla>/Heph<Sla> PMID:10932191; Heph<sla>/Y PMID:708646; Heph<sla>/Heph<sla> PMID:708646
- Mgat1: Mgat1<tm1Jxm>/Mgat1<tm1Jxm> PMID:8187759
- Myo1e: Myo1e<Gt(ROSA)74Sor>/Myo1e<Gt(ROSA)74Sor> PMID:17143286
- Epb42 (erythrocyte membrane protein band 4.2): Epb42<tm1Llp>/Epb42<tm1Llp> PMID:10359562
- Slc20a1: Slc20a1<tm1.2Cmg>/Slc20a1<tm1.2Cmg> PMID:19882669; Slc20a1<tm1Lbek>/Slc20a1<tm1.2Lbek> PMID:20161774; Slc20a1<tm1.2Lbek>/Slc20a1<tm1.2Lbek> PMID:20161774; 1 more
- Mpl: Mpl<hlb219>/Mpl<hlb219> PMID:19059699
- Scarb1: Scarb1<tm1Kri>/Scarb1<tm1Kri> PMID:11861300
- Inpp5d: Inpp5d<tm1Dmt>/Inpp5d<tm1Dmt> PMID:21421839; Inpp5d<el20>/Inpp5d<el20> PMID:21421839
- C1galt1 (core 1 synthase, glycoprotein-N-acetylgalactosamine 3-beta-galactosyltransferase, 1): C1galt1<tm1Rpmc>/C1galt1<tm1Rpmc> PMID:14745002
- Rnh1: Rnh1<tm1Rall>/Rnh1<tm1Rall> PMID:29408805
- Fli1: Fli1<tm1Ber>/Fli1<tm1Ber> PMID:8649378
- Nfe2l1: Nfe2l1<tm1Ywk>/Nfe2l1<tm1Ywk> PMID:9501099
- Arf6: Arf6<tm1Yaka>/Arf6<tm1Yaka> PMID:16880525
- Crebbp: Crebbp<Gt(U-San)112Imeg>/Crebbp<Gt(U-San)112Imeg> PMID:10216070
- Xbp1: Xbp1<tm1Glm>/Xbp1<tm1Glm> PMID:10652269
- Txnrd2: Txnrd2<tm1.1Marc>/Txnrd2<tm1.1Marc> PMID:15485910
- Sptb: Sptb<ja>/Sptb<+> PMID:658175; Sptb<m1Jus>/Sptb<m1Jus>
- Kcne2: Kcne2<tm1a(EUCOMM)Wtsi>/Kcne2<tm1a(EUCOMM)Wtsi> PMID:25127743
- Lama4: Lama4<tm1Ktry>/Lama4<tm1Ktry> PMID:11809810
- Tapt1: Tapt1<TgTn(sb-cHS4,Tyr)2508GOve>/Tapt1<TgTn(sb-cHS4,Tyr)2508GOve>
- Nfat5: Nfat5<tm1Skc>/Nfat5<tm1Skc> PMID:21765887
- Klf1: Klf1<tm1Sho>/Klf1<tm1Sho> PMID:7753195; Klf1<tm1Nimr>/Klf1<tm1Nimr> PMID:7753194; Klf1<Nan>/Klf1<+>
- Ep300: Ep300<tm1Pkb>/Ep300<tm1Pkb> PMID:12384703
- Hlx (H2.0-like homeobox): Hlx<tm1Rph>/Hlx<tm1Rph> PMID:8557196
- Lgmn: Lgmn<tm1Ihn>/Lgmn<tm1Ihn> PMID:19106291
- Inhba (inhibin beta-A): Inhba<tm2Zuk>/Inhba<tm2Zuk> PMID:10932194; Inhba<tm1Zuk>/Inhba<tm2Zuk> PMID:10932194
- Lig1: Lig1<tm1Dwm>/Lig1<tm1Dwm> PMID:8696349; Lig1<tm1Dwm>/Lig1<tm1Dwm> PMID:11896201; Lig1<tm2Dwm>/Lig1<tm2Dwm> PMID:11896201; 1 more
- Epo: Epo<tm1Jae>/Epo<tm1Jae> PMID:7553874; Epo<Tg(TAg/Epo)134.3LCPjr>/Epo<+> PMID:8264149; Epo<Tg(TAg/Epo)134.3LCPjr>/Epo<Tg(TAg/Epo)134.3LCPjr> PMID:8264149; 3 more
- Slc7a1: Slc7a1<tm1Rbmn>/Slc7a1<tm1Rbmn> PMID:9106662
- Dnm2: Dnm2<tm1.1Ics>/Dnm2<+> PMID:28466468
- Epor: Epor<tm1Cos>/Epor<tm1Cos> PMID:8566749; Epor<tm1Jae>/Epor<tm1Jae> PMID:7553874; Epor<tm1Lizon>/Epor<tm1Lizon> PMID:8799165; 1 more
- Pdgfrb: Pdgfrb<tm1Sor>/Pdgfrb<tm1Sor> PMID:7958864; Pdgfrb<tm2Sor>/Pdgfrb<tm2Sor> PMID:7958864
- Pdcd10: Pdcd10<tm1.1Wami>/Pdcd10<tm1.1Wami> PMID:20371769
- Tnfrsf11a: Tnfrsf11a<del8>/Tnfrsf11a<del8> PMID:15355564
- Itga2b: Itga2b<tm1(GFP/cre)Emam>/Itga2b<tm1(GFP/cre)Emam> PMID:12871637
- Hprt1 (hypoxanthine phosphoribosyltransferase 1): Hprt1<tm1(CUX1)Anep>/Hprt1<+> PMID:17018605
- Bin3: Bin3<tm1Gcp>/Bin3<tm1Gcp> PMID:18339847
- Ank1: Ank1<Rbc2>/Ank1<Rbc2> PMID:19179303; Ank1<MRI23420>/Ank1<+> PMID:22723917
- G6pdx: G6pdx<a-m1Neu>/Y PMID:14751857
- L3mbtl3: L3mbtl3<tm1Tmiy>/L3mbtl3<tm1Tmiy> PMID:15889154
- Cdk5rap3: Cdk5rap3<tm1b(EUCOMM)Hmgu>/Cdk5rap3<tm1b(EUCOMM)Hmgu> PMID:30635284
- Tmod1: Tmod1<tm1Sung>/Tmod1<tm1Sung> PMID:12543641
- Rhbdf1: Rhbdf1/Hba<tm2Ajhs>/Rhbdf1/Hba<tm2Ajhs> PMID:17218265
- anem: anem/anem PMID:16972005
- Zfpm1: Zfpm1<tm1Sho>/Zfpm1<tm1Sho> PMID:9553047; Zfpm1<tm2Sho>/Zfpm1<tm2Sho> PMID:9553047; Zfpm1<tm1.1Geab>/Zfpm1<tm1.1Geab> PMID:19927129
- Asxl1: Asxl1<tm1.1Mjxu>/Asxl1<tm1.1Mjxu> PMID:24255920; Asxl1<tm1.1Mjxu>/Asxl1<+> PMID:24255920
- Unc93b1: Unc93b1<tm1.1Kmiy>/Unc93b1<tm1.1Kmiy> PMID:21683627
- Tshr (thyroid stimulating hormone receptor): Tshr<hyt>/Tshr<hyt> PMID:7209519
- Smap1: Smap1<tm1.1Sata>/Smap1<tm1.1Sata> PMID:23434593
- Sod2: Sod2<tm1Leb>/Sod2<tm1Leb> PMID:8790408
- Usp18: Usp18<ity9>/Usp18<ity9> PMID:20693420
- Mgat2 (mannoside acetylglucosaminyltransferase 2): Mgat2<tm1.1Jxm>/Mgat2<tm1.1Jxm> PMID:11805078
- Dido1 (death inducer-obliterator 1): Dido1<tm1Cmar>/Dido1<tm1Cmar> PMID:16127461
- Fancd2 (Fanconi anemia, complementation group D2): Fancd2<em1Tzh>/Fancd2<em1Tzh> PMID:31078270
- Brd1: Brd1<tm1Hko>/Brd1<tm1Hko> PMID:21753189
- Lyn: Lyn<tm1Tya>/Lyn<tm1Tya> PMID:7584145
- Fbxo7 (F-box protein 7): Fbxo7<tm1a(EUCOMM)Wtsi>/Fbxo7<tm1a(EUCOMM)Wtsi> PMID:30840666
- Cdk5rap2: Cdk5rap2<an>/Cdk5rap2<an>
- Fubp1: Fubp1<tm1.1Dlev>/Fubp1<tm1.1Dlev> PMID:26774856
- Pogz: Pogz<tm1.2Jrk>/Pogz<tm1.2Jrk> PMID:29898395
- Ifng: Ifng<tm1.1Hayg>/Ifng<tm1.1Hayg> PMID:25342713
- Ufl1: Ufl1<tm1a(EUCOMM)Wtsi>/Ufl1<tm1a(EUCOMM)Wtsi> PMID:25952549
- Tmcc2: Tmcc2<em1Tar>/Tmcc2<em1Tar> PMID:35563652
- Il6st: Il6st<tm1Kish>/Il6st<tm1Kish> PMID:8552649
- Jak2: Jak2<tm1Kpf>/Jak2<tm1Kpf> PMID:9590174; Jak2<tm1Jni>/Jak2<tm1Jni> PMID:24086539; Jak2<m1Dlbr>/Jak2<m1Dlbr> PMID:24086539; 1 more
- Apc (APC, WNT signaling pathway regulator): Apc<Min>/Apc<+> PMID:2296722; Apc<tm1Cip>/Apc<+> PMID:15502862; Apc<Min>/Apc<+> PMID:8674041; 7 more
- Meis2 (Meis homeobox 2): Meis2<tm1.2Zkoz>/Meis2<tm1.2Zkoz> PMID:26545946
- Gata2: Gata2<tm1Sho>/Gata2<tm1Sho> PMID:8078582; Gata2<tm1.1Sac>/Gata2<tm1.1Sac> PMID:16543408; Gata2<tm3.1Sho>/Gata2<tm3.1Sho> PMID:20838598
- Map2k4 (mitogen-activated protein kinase kinase 4): Map2k4<tm1Pngr>/Map2k4<tm1Pngr> PMID:9876179
- Fshr: Fshr<tm1Saco>/Fshr<tm1Saco> PMID:11459817
- Itgb3 (integrin beta 3): Itgb3<tm1Hyn>/Itgb3<tm1Hyn> PMID:9916135
- Med30: Med30<m1Btlr>/Med30<m1Btlr>
- Tet2: Tet2<Gt(AN0709)Wtsi>/Tet2<Gt(AN0709)Wtsi> PMID:21723201; Tet2<Gt(AN0709)Wtsi>/Tet2<+> PMID:21723201; Tet2<tm1.1Mjxu>/Tet2<tm1.1Mjxu> PMID:21803851
- Zc3h12a: Zc3h12a<tm1Aki>/Zc3h12a<tm1Aki> PMID:19322177
- Pinx1: Pinx1<tm1.1Kplu>/Pinx1<tm1.1Kplu> PMID:21436583
- Slc4a4 (solute carrier family 4 (anion exchanger), member 4): Slc4a4<tm1.1Slin>/Slc4a4<tm1.1Slin> PMID:21228764
- Nlrp3: Nlrp3<tm3.1Hhf>/Nlrp3<+> PMID:22558291
- Cop1: Cop1<Gt(XR0653)Wtsi>/Cop1<Gt(XR0653)1.1Wtsi> PMID:21403399
- Fcgr2b: Fcgr2b<tm1Ttk>/Fcgr2b<tm1Ttk> PMID:10981970
- Gata1: Gata1<tm1Sho>/Gata1<+> PMID:8901585; Gata1<tm1Sho>/Y PMID:8901585; Gata1<tm2Sho>/Gata1<tm2Sho> PMID:12149188; 9 more
- Slc48a1: Slc48a1<em1Ih>/Slc48a1<em1Ih> PMID:31571584
- Egr1: Egr1<tm1Jmi>/Egr1<tm1Jmi> PMID:17420284
- Raf1: Raf1<tm1Ulb>/Raf1<tm1Ulb> PMID:11296227
- Mocos: Mocos<em2(IMPC)Ics>/Mocos<em2(IMPC)Ics> PMID:35372998
- Xpa: Xpa<tm1Hvs>/Xpa<tm1Hvs> PMID:7675086
- Trp53: Trp53<tm1Brd>/Trp53<tm8Xu> PMID:20818388; Trp53<tm1.1Manf>/Trp53<tm1.1Manf> PMID:24013501
- Ctsg: Ctsg<tm2.1(PML/RARA)Ley>/Ctsg<+> PMID:12750176
- Rasa3: Rasa3<scat>/Rasa3<scat> PMID:22773809
- Alas2: Alas2<tm1Mym>/Y PMID:10562540
- Spi1: Spi1<tm1Sing>/Spi1<tm1Sing> PMID:8079170
- Bmi1: Bmi1<tm1Brn>/Bmi1<tm1Brn> PMID:7926765; Bmi1<tm1Brn>/Bmi1<tm1Brn> PMID:18366140
- Rad50: Rad50<tm2Jpt>/Rad50<tm2Jpt> PMID:12208847; Rad50<tm1Jpt>/Rad50<tm2Jpt> PMID:16357220; Rad50<tm2Jpt>/Rad50<tm2Jpt> PMID:16357220; 1 more
- Runx1: Runx1<tm1Medv>/Runx1<tm1Medv> PMID:16496309; Runx1<tm1Spe>/Runx1<tm1Yg> PMID:20139099; Runx1<tm2.1(cre/Esr1*)Ims>/Runx1<tm2.1(cre/Esr1*)Ims> PMID:22392989; 1 more
- Blm (Bloom syndrome, RecQ like helicase): Blm<tm1Ches>/Blm<tm1Ches> PMID:9808625
- Senp1: Senp1<Gt(XG001)Byg>/Senp1<Gt(XG001)Byg> PMID:17981124; Senp1<tm1.1Wami>/Senp1<tm1.1Wami> PMID:20457756
- Sh2b3: Sh2b3<tm1Paw>/Sh2b3<tm1Paw> PMID:15705783
- Erf: Erf<tm1Gmav>/Erf<tm1Gmav> PMID:17502352
- Ahsp: Ahsp<tm1.1Mjwe>/Ahsp<tm1.1Mjwe> PMID:15545996; Ahsp<tm1Mjwe>/Ahsp<tm1Mjwe> PMID:15545996
- Add2: Add2<tm1Feb>/Add2<tm1Feb> PMID:10845937; Add2<tm1Llp>/Add2<tm1Llp> PMID:10485892
- Atp4a: Atp4a<tm1.1Ocalv>/Atp4a<tm1.1Ocalv> PMID:27491072
- Diaph1: Diaph1<tm1Asal>/Diaph1<tm1Asal> PMID:17699759
- Pknox1: Pknox1<Gt(OST71835)Lex>/Pknox1<Gt(OST71835)Lex> PMID:16847320
- Klf3 (Kruppel-like transcription factor 3 (basic)): Klf3<m1Cmhd>/Klf3<+> PMID:23874215
- Zfp36l1: Zfp36l1<tm1Seb>/Zfp36l1<tm1Seb> PMID:17013884
- Ap4e1: Ap4e1<tm1a(KOMP)Wtsi>/Ap4e1<tm1a(KOMP)Wtsi> PMID:23870131
- Dnase2a: Dnase2a<tm1Osa>/Dnase2a<tm1Osa> PMID:11375492; Dnase2a<tm1Aea>/Dnase2a<tm1Aea> PMID:12181746
- Slc4a1: Slc4a1<l11Jus51>/Slc4a1<l11Jus51> PMID:12955145; Slc4a1<wan>/Slc4a1<wan>
- Mdm2 (MDM2 proto-oncogene): Mdm2<tm1Bay>/Mdm2<tm1Mep> PMID:12509446
- Fermt3 (fermitin family member 3): Fermt3<tm1Ref>/Fermt3<tm1Ref> PMID:18662549
- Col4a1: Col4a1<Bru>/Col4a1<+>
- Mapk14: Mapk14<tm1Mka>/Mapk14<tm1Mka> PMID:10943842
- Arid4a: Arid4a<tm1Alb>/Arid4a<tm1Alb> PMID:18728284
- Itgb1: Itgb1<tm2Son>/Itgb1<tm2Son> PMID:9553049
- Scimp: Scimp<tm1Lex>/Scimp<tm1Lex>
- Med24 (mediator complex subunit 24): Med24<tm1Rgr>/Med24<tm1Rgr> PMID:12093747
- Zfp36l2: Zfp36l2<tm2Pjb>/Zfp36l2<tm2Pjb> PMID:19633199
- Kras: Kras<tm1Tyj>/Kras<tm1Tyj> PMID:9334313; Kras<tm4.1Bbd>/Kras<tm4.1Bbd> PMID:25359213
- Kit: Kit<W-e>/Kit<W-e>; Kit<Ssm>/Kit<Ssm>; Kit<W-57J>/Kit<W-57J> PMID:9006068; 15 more
- E2f4: E2f4<tm1Lees>/E2f4<tm1Lees> PMID:10983976; E2f4<tm1Jrn>/E2f4<tm1Jrn> PMID:10983977
- Slc28a1: Slc28a1<em1Govr>/Slc28a1<em1Govr> PMID:37264059
- Tcea1: Tcea1<tm1Skmz>/Tcea1<tm1Skmz> PMID:16581793
- Foxo3: Foxo3<tm1.1Rdp>/Foxo3<tm1.1Rdp> PMID:12855809
- Unc13d: Unc13d<Jinx>/Unc13d<Jinx> PMID:17420270
- Ccdc134: Ccdc134<tm1.2Jhua>/Ccdc134<tm1.2Jhua> PMID:29115376
- Rps9: Rps9<tm1.1Geno>/Rps9<tm1.1Geno> PMID:35235349
- Sgpl1: Sgpl1<Gt(ROSA)78Sor>/Sgpl1<Gt(ROSA)78Sor> PMID:17143286
- Hk1: Hk1<dea>/Hk1<dea> PMID:11783948
- Il10: Il10<tm1Cgn>/Il10<tm1Cgn> PMID:8402911
- Ggct: Ggct<em1.2Smoc>/Ggct<em1.2Smoc> PMID:34409610
- Plvap: Plvap<tm1e(EUCOMM)Hmgu>/Plvap<tm1e(EUCOMM)Hmgu> PMID:22782339
- Mtus1: Mtus1<Gt(RRA048)Byg>/Mtus1<Gt(RRA048)Byg> PMID:22200760
- N4bp1: N4bp1<tm1.2Vmd>/N4bp1<tm1.2Vmd> PMID:32971525
- Ercc2: Ercc2<tm1Jhjh>/Ercc2<tm2(ERCC2)Jhjh> PMID:9651581; Ercc2<tm2(ERCC2)Jhjh>/Ercc2<tm2(ERCC2)Jhjh> PMID:11950998; Ercc2<tm2(ERCC2)Jhjh>/Ercc2<tm2Jmch> PMID:17020410
- Igf2bp1: Igf2bp1<Gt(OST33739)Lex>/Igf2bp1<Gt(OST33739)Lex> PMID:15121863
- Shmt2: Shmt2<em1Jiha>/Shmt2<em1Jiha> PMID:29323231
- Rbm38: Rbm38<tm1.1Xch>/Rbm38<tm1.1Xch> PMID:25512531
- Tmem14c: Tmem14c<Gt(E295C12)Wrst>/Tmem14c<Gt(E295C12)Wrst> PMID:25157825
- Dmtn: Dmtn<tm1Ahc>/Dmtn<tm1Ahc> PMID:12011427
- Cfh: Cfh<tm1.1Song>/Cfh<tm1.1Song> PMID:28057640
- Ehbp1l1: Ehbp1l1<em1Aha>/Ehbp1l1<em1Aha> PMID:26833786
- Ikzf1: Ikzf1<plstc>/Ikzf1<plstc> PMID:12871645; Ikzf1<plstc>/Ikzf1<tm2Kge> PMID:12871645
- Mettl4: Mettl4<em1Dfel>/Mettl4<em1Dfel> PMID:30982744
- Kmt2a: Kmt2a<tm1Sjk>/Kmt2a<+> PMID:7477409
- Tspan33: Tspan33<tm1Stsa>/Tspan33<tm1Stsa> PMID:17158226
- Wdr1: Wdr1<rede>/Wdr1<rede> PMID:17515402
- Tg: Tg<cog>/Tg<cog> PMID:3803305
- Dap3: Dap3<Gt(OST147863)Lex>/Dap3<Gt(OST147863)Lex> PMID:17135360
- Cby1: Cby1<tm1Ktkm>/Cby1<tm1Ktkm> PMID:19364920

Further genes annotated to more specific terms (51):
Uros Tent5c Cpox chohr3 Add1 Tpi1 Cp Cd59b Rpl5 C9orf72 Slc11a2 Lcat Epb41 Fech Nmnat3 Nckap1l Slc12a4 Abcg5 Slfn14 Polg Prdx2 Zfp574 Exoc6 Lat Steap3
Prkaa1 Fcer1g Ldha dm Jak1 Snai2 Hlb304 Prkab1 Sf3b1 Tfr2 Cd47 Fcgr3 aha C3 Prdx1 Trf Tnfsf11 Fcgr1 Traf6 Nfe2l2 Il2rb Ireb2 H2-Ab1 Eif2ak1 hem6
Pdgfb

Identifier: MP:0001577
Synonyms: anaemia
Parent terms: is a abnormal blood cell morphology/development
Child terms with annotated genes: hemolytic anemia (37); microcytic anemia (33); macrocytic anemia (21); hypochromic anemia (25)
